GO term: glycine C-acetyltransferase activity
Species: Drosophila melanogaster
Database: Gene Ontology annotations
Description: Catalysis of the reaction: acetyl-CoA + glycine = L-2-amino-3-oxobutanoate + CoA.
Identifier: GO:0008890
Parent terms: is a C-acetyltransferase activity; is a amino acid acyltransferase activity
Aspect: molecular function
Evidence codes: IEA electronic annotation; ISS sequence or structural similarity

Genes annotated directly (1):
- Gcat (Glycine C-acetyltransferase): enables, IEA; ISS
